# gastrulation with mouth forming second

Organism: Bos taurus
Source: Gene Ontology annotations
Aspect: biological process
Evidence codes: ISS sequence or structural similarity

A gastrulation process in which the initial invagination becomes the anus and the mouth forms second.

Genes annotated directly (1):
- UGDH (UDP-glucose 6-dehydrogenase): involved in, ISS

Further genes annotated to more specific terms (4):
- CRB2 (crumbs cell polarity complex component 2)
- MEGF8 (multiple EGF like domains 8)
- OTX2 (orthodenticle homeobox 2)
- PRICKLE1 (prickle planar cell polarity protein 1)

Identifier: GO:0001702
Synonyms: deuterostomic gastrulation
Parent terms: is a gastrulation
Child terms with annotated genes: ingression involved in gastrulation with mouth forming second (1); epiboly involved in gastrulation with mouth forming second (1); primitive streak formation (2)
